Organism: Rattus norvegicus
Source: PathWhiz, Enrichment Map gene sets
Note: members projected from human orthologs

Genes (5):
Aars2 Agxt Gpt Mpc1 Pc

Pathway: Lactic Acidemia
Identifier: PW000114
